# NONHSAG055328

Organism: Homo sapiens
Source: miEAA, NPInter mature

microRNAs (11):
hsa-miR-454-3p, hsa-miR-190a-5p, hsa-miR-301b-3p, hsa-miR-582-3p, hsa-miR-301a-3p, hsa-miR-10a-3p, hsa-miR-10b-3p, hsa-miR-379-3p, hsa-miR-208a-3p, hsa-miR-208b-3p, hsa-miR-142-3p
